nitrate metabolic process
Canis lupus familiaris, Gene Ontology annotations

The chemical reactions and pathways involving nitrates, inorganic or organic salts and esters of nitric acid.

Identifier: GO:0042126
Synonyms: nitrate metabolism
Parent terms: is a oxoacid metabolic process; is a reactive nitrogen species metabolic process
Aspect: biological process
Evidence codes: IEA electronic annotation

Genes annotated directly (1):
- MTARC1 (mitochondrial amidoxime reducing component 1): involved in, IEA
